Mico argentatus: curated Gene Ontology annotations
Source: UniProt-GOA
Evidence codes: ISS sequence or structural similarity

plasma membrane (cellular component, GO:0005886)
- MC1R (Melanocyte-stimulating hormone receptor): located in, ISS
